Disease: liver disease
Species: Caenorhabditis elegans
Database: Alliance of Genome Resources disease annotations
Description: Pathological processes of the LIVER.
Identifier: DOID:409
Synonyms: disorder of liver; hepatic disorder; liver diseases; Liver Dysfunction; Liver Dysfunctions
Parent terms: is a endocrine system disease; is a hepatobiliary disease
Child terms with annotated genes: glycogen storage disease IX (3); tyrosinemia type II (1); polycystic liver disease (6); renal-hepatic-pancreatic dysplasia (1); liver glycogen storage disease (1); alcohol-associated liver disease (162); craniofaciocardiohepatic syndrome (1); mitochondrial DNA depletion syndrome 6 (2); immunoglobulin light chain amyloidosis (2); COACH syndrome (3); hepatorenal syndrome (1); alpha 1-antitrypsin deficiency (3); opisthorchiasis (1); intrahepatic cholestasis (82); hepatitis (151); hepatic vascular disease (51); glycogen storage disease VI (1); liver cirrhosis (284); Wilson disease (13); Parasitic Liver Diseases (11); Hepatic Insufficiency (28); Hepatic Porphyrias (11); Liver Neoplasms (430); Liver Injury (45); Zellweger syndrome (16); visceral leishmaniasis (5); steatotic liver disease (265)
Further genes annotated only to more specific terms: 637
Evidence codes: IEA electronic annotation

Associated genes (240):
- ctl-1: marker via orthology, IEA based on Cat (Rno)
- wht-6: marker via orthology, IEA based on Abcg2 (Rno)
- acn-1: marker via orthology, IEA based on Ace (Rno)
- cyp-33E1 (CYtochrome P450 family): marker via orthology, IEA based on Cyp2e1 (Rno) | implicated via orthology, IEA based on CYP2D6 (Hsa), CYP2E1 (Hsa)
- T03D8.6: marker via orthology, IEA based on Ggt1 (Rno)
- lin-12: marker via orthology, IEA based on NOTCH1 (Hsa)
- hmg-1.2: marker via orthology, IEA based on Hmgb1 (Rno)
- F15E6.6: marker via orthology, IEA based on Xdh (Rno)
- gln-3: marker via orthology, IEA based on GLUL (Hsa)
- rps-9: marker via orthology, IEA based on Rps9 (Rno)
- cua-1: implicated via orthology, IEA based on Atp7b (Rno)
- gst-25: marker via orthology, IEA based on Gstp1 (Rno) | implicated via orthology, IEA based on GSTP1 (Hsa)
- his-43: implicated via orthology, IEA based on H2ax (Rno)
- ugt-61: implicated via orthology, IEA based on UGT1A1 (Hsa)
- pgp-9: implicated via orthology, IEA based on ABCB1 (Hsa); IEA based on ABCB11 (Hsa)
- pgp-5: implicated via orthology, IEA based on ABCB1 (Hsa)
- his-57: implicated via orthology, IEA based on H2ax (Rno)
- act-1: marker via orthology, IEA based on Actb (Rno)
- cyp-33C9: implicated via orthology, IEA based on CYP2D6 (Hsa), CYP2E1 (Hsa) | marker via orthology, IEA based on Cyp2e1 (Rno)
- cts-1: implicated via orthology, IEA based on Cs (Rno)
- cyp-34A9: implicated via orthology, IEA based on CYP2D6 (Hsa), CYP2E1 (Hsa) | marker via orthology, IEA based on Cyp2e1 (Rno)
- sknr-1: marker via orthology, IEA based on Nfe2l2 (Rno)
- his-3: implicated via orthology, IEA based on H2ax (Rno)
- mlt-11: implicated via orthology, IEA based on TFPI (Hsa)
- efn-2: marker via orthology, IEA based on EFNB2 (Hsa)
- mthf-1: implicated via orthology, IEA based on MTHFR (Hsa)
- hmgs-1: marker via orthology, IEA based on Hmgcs2 (Rno)
- adah-1: marker via orthology, IEA based on Ada (Rno)
- ZK673.2 (putative adenylate kinase isoenzyme ZK673.2): marker via orthology, IEA based on Ak4 (Rno)
- scav-3: marker via orthology, IEA based on Scarb1 (Rno)
- gsk-3: implicated via orthology, IEA based on Gsk3b (Rno)
- his-65: implicated via orthology, IEA based on H2ax (Rno)
- pygl-1: implicated via orthology, IEA based on PYGL (Hsa), Pygl (Rno)
- his-7: implicated via orthology, IEA based on H2ax (Rno)
- T06A4.1: marker via orthology, IEA based on Cpb2 (Rno)
- ugt-37: implicated via orthology, IEA based on UGT1A1 (Hsa)
- atp-4: marker via orthology, IEA based on Atp5pf (Rno)
- mrp-2: implicated via orthology, IEA based on ABCC2 (Hsa) | marker via orthology, IEA based on ABCC2 (Hsa)
- gpx-3: implicated via orthology, IEA based on Gpx1 (Rno)
- gclm-1: marker via orthology, IEA based on Gclm (Rno)
- cyp-34A2: implicated via orthology, IEA based on CYP2D6 (Hsa), CYP2E1 (Hsa) | marker via orthology, IEA based on Cyp2e1 (Rno)
- C32F10.8: marker via orthology, IEA based on Gpt (Rno), Gpt2 (Rno)
- cyp-36A1: marker via orthology, IEA based on Cyp2e1 (Rno) | implicated via orthology, IEA based on CYP2D6 (Hsa), CYP2E1 (Hsa)
- cyp-35B3: marker via orthology, IEA based on Cyp2e1 (Rno) | implicated via orthology, IEA based on CYP2D6 (Hsa), CYP2E1 (Hsa)
- polg-1: implicated via orthology, IEA based on POLG (Hsa), Polg (Rno)
- cyp-33C2 (CYtochrome P450 family): implicated via orthology, IEA based on CYP2D6 (Hsa), CYP2E1 (Hsa) | marker via orthology, IEA based on Cyp2e1 (Rno)
- glb-34: implicated via orthology, IEA based on HBB (Hsa)
- cyp-35D1: implicated via orthology, IEA based on CYP2D6 (Hsa), CYP2E1 (Hsa) | marker via orthology, IEA based on Cyp2e1 (Rno)
- srp-6: marker via orthology, IEA based on Serpina1 (Rno), Serpinc1 (Rno) | implicated via orthology, IEA based on SERPING1 (Hsa)
- atp-1: marker via orthology, IEA based on Atp5f1a (Rno)
- ahr-1: marker via orthology, IEA based on Ahr (Rno)
- cyp-14A2: implicated via orthology, IEA based on CYP2D6 (Hsa) | marker via orthology, IEA based on Cyp2e1 (Rno)
- cki-2: marker via orthology, IEA based on Cdkn1c (Rno)
- cyp-33C12: implicated via orthology, IEA based on CYP2E1 (Hsa) | marker via orthology, IEA based on Cyp2e1 (Rno)
- atp-2: marker via orthology, IEA based on Atp5f1b (Rno)
- pgp-6: implicated via orthology, IEA based on ABCB1 (Hsa); IEA based on ABCB11 (Hsa)
- vab-1: marker via orthology, IEA based on EPHB4 (Hsa)
- cyp-34A5: implicated via orthology, IEA based on CYP2D6 (Hsa), CYP2E1 (Hsa) | marker via orthology, IEA based on Cyp2e1 (Rno)
- K03B8.6: marker via orthology, IEA based on Mmp9 (Rno)
- gst-1: marker via orthology, IEA based on Gstp1 (Rno) | implicated via orthology, IEA based on GSTP1 (Hsa)
- zmp-5 (Peptidase metallopeptidase domain-containing protein): marker via orthology, IEA based on Mmp15 (Rno)
- cyp-14A1: marker via orthology, IEA based on Cyp2e1 (Rno)
- cyp-35B2: marker via orthology, IEA based on Cyp2e1 (Rno) | implicated via orthology, IEA based on CYP2D6 (Hsa), CYP2E1 (Hsa)
- C53D5.5: marker via orthology, IEA based on Ggt1 (Rno)
- cyp-35A1: marker via orthology, IEA based on Cyp2e1 (Rno) | implicated via orthology, IEA based on CYP2D6 (Hsa), CYP2E1 (Hsa)
- plag-15: marker via orthology, IEA based on Lcat (Rno)
- alh-1: implicated via orthology, IEA based on ALDH2 (Hsa) | marker via orthology, IEA based on Aldh2 (Rno)
- xdh-1: marker via orthology, IEA based on Xdh (Rno)
- pcn-1: marker via orthology, IEA based on Pcna (Rno)
- cyp-33C1: marker via orthology, IEA based on Cyp2e1 (Rno) | implicated via orthology, IEA based on CYP2D6 (Hsa), CYP2E1 (Hsa)
- Y7A9A.1: marker via orthology, IEA based on Ggt1 (Rno)
- cyp-33C4: implicated via orthology, IEA based on CYP2D6 (Hsa), CYP2E1 (Hsa) | marker via orthology, IEA based on Cyp2e1 (Rno)
- hsp-12.1: marker via orthology, IEA based on Hspb1 (Rno)
- mua-3: marker via orthology, IEA based on Fbn1 (Rno)
- pvf-1: marker via orthology, IEA based on Pdgfb (Rno)
- rps-10: marker via orthology, IEA based on Rps10 (Rno)
- pgp-1: implicated via orthology, IEA based on ABCB1 (Hsa); IEA based on ABCB11 (Hsa)
- W01A8.6: marker via orthology, IEA based on Cpb2 (Rno)
- pgp-8: implicated via orthology, IEA based on ABCB1 (Hsa); IEA based on ABCB11 (Hsa)
- gln-5: marker via orthology, IEA based on GLUL (Hsa)
- ctl-3 (Catalase): marker via orthology, IEA based on Cat (Rno)
- cyp-33C5: implicated via orthology, IEA based on CYP2D6 (Hsa), CYP2E1 (Hsa) | marker via orthology, IEA based on Cyp2e1 (Rno)
- glp-1: marker via orthology, IEA based on NOTCH1 (Hsa)
- skn-1: marker via orthology, IEA based on Nfe2l2 (Rno)
- cyp-33E2: implicated via orthology, IEA based on CYP2D6 (Hsa), CYP2E1 (Hsa) | marker via orthology, IEA based on Cyp2e1 (Rno)
- srp-7: marker via orthology, IEA based on Serpina1 (Rno), Serpinc1 (Rno) | implicated via orthology, IEA based on SERPINC1 (Hsa), SERPING1 (Hsa)
- tag-290: implicated via orthology, IEA based on TFPI (Hsa)
- ugt-52: implicated via orthology, IEA based on UGT1A1 (Hsa)
- ugt-40: implicated via orthology, IEA based on UGT1A1 (Hsa)
- cyp-34A8: implicated via orthology, IEA based on CYP2D6 (Hsa), CYP2E1 (Hsa) | marker via orthology, IEA based on Cyp2e1 (Rno)
- vab-2: marker via orthology, IEA based on EFNB2 (Hsa)
- daf-9: marker via orthology, IEA based on Cyp2e1 (Rno)
- csp-3: marker via orthology, IEA based on Casp8 (Rno)
- sta-1: implicated via orthology, IEA based on Stat3 (Rno)
- cyp-33D1: implicated via orthology, IEA based on CYP2D6 (Hsa), CYP2E1 (Hsa)
- aak-2: marker via orthology, IEA based on Prkaa1 (Rno)
- his-51: implicated via orthology, IEA based on H2ax (Rno)
- sod-2: implicated via orthology, IEA based on SOD2 (Hsa); IEA based on Sod2 (Rno)
- cyp-33C7: marker via orthology, IEA based on Cyp2e1 (Rno) | implicated via orthology, IEA based on CYP2D6 (Hsa), CYP2E1 (Hsa)
- aat-2: marker via orthology, IEA based on Slc7a5 (Rno)
- zmp-2: marker via orthology, IEA based on Mmp9 (Rno)
- sco-1: implicated via orthology, IEA based on SCO1 (Sce)
- pgp-7: implicated via orthology, IEA based on ABCB1 (Hsa); IEA based on ABCB11 (Hsa)
- his-21: implicated via orthology, IEA based on H2ax (Rno)
- cpt-1: marker via orthology, IEA based on Cpt1a (Rno)
- aat-1 (Large neutral amino acids transporter small subunit 1): marker via orthology, IEA based on Slc7a5 (Rno)
- ced-3: marker via orthology, IEA based on Casp3 (Rno), Casp8 (Rno)
- R151.1: marker via orthology, IEA based on TEK (Hsa)
- nhr-188: marker via orthology, IEA based on Nr1h4 (Rno)
- zmp-3: marker via orthology, IEA based on Mmp9 (Rno)
- sir-2.1: marker via orthology, IEA based on Sirt1 (Rno)
- pck-1: implicated via orthology, IEA based on PCK1 (Hsa)
- gad-3 (putative aldehyde oxidase gad-3): marker via orthology, IEA based on Xdh (Rno)
- gspd-1: marker via orthology, IEA based on G6pd (Rno)
- cyp-35C1: implicated via orthology, IEA based on CYP2D6 (Hsa), CYP2E1 (Hsa) | marker via orthology, IEA based on Cyp2e1 (Rno)
- hxk-1: implicated via orthology, IEA based on Gck (Rno)
- nhr-141: implicated via orthology, IEA based on NR1I2 (Hsa)
- pgp-12: implicated via orthology, IEA based on ABCB1 (Hsa); IEA based on ABCB11 (Hsa)
- jnk-1: marker via orthology, IEA based on Mapk8 (Rno)
- W01C8.5: implicated via orthology, IEA based on THBD (Hsa)
- tol-1: marker via orthology, IEA based on Tlr4 (Rno)
- fah-1 (Fumarylacetoacetase): implicated via orthology, IEA based on Fah (Rno)
- his-12: implicated via orthology, IEA based on H2ax (Rno)
- cal-5: marker via orthology, IEA based on Cabp1 (Rno)
- gln-6: marker via orthology, IEA based on GLUL (Hsa)
- hsp-12.2: marker via orthology, IEA based on Hspb1 (Rno)
- cyp-34A1: marker via orthology, IEA based on Cyp2e1 (Rno) | implicated via orthology, IEA based on CYP2D6 (Hsa), CYP2E1 (Hsa)
- ctl-2: marker via orthology, IEA based on Cat (Rno)
- cyp-33C8: implicated via orthology, IEA based on CYP2D6 (Hsa), CYP2E1 (Hsa) | marker via orthology, IEA based on Cyp2e1 (Rno)
- C06E8.5 (Lipid-binding serum glycoprotein C-terminal domain-containing protein): implicated via orthology, IEA based on Lbp (Rno) | marker via orthology, IEA based on Lbp (Rno)
- his-47: implicated via orthology, IEA based on H2ax (Rno)
- T19C3.5 (LBP/BPI/CETP family protein): marker via orthology, IEA based on Lbp (Rno) | implicated via orthology, IEA based on Lbp (Rno)
- cyp-14A5: implicated via orthology, IEA based on CYP2D6 (Hsa) | marker via orthology, IEA based on Cyp2e1 (Rno)
- mrp-1: implicated via orthology, IEA based on ABCC2 (Hsa) | marker via orthology, IEA based on ABCC2 (Hsa)
- wht-3: marker via orthology, IEA based on Abcg2 (Rno)
- mrp-7: marker via orthology, IEA based on ABCC2 (Hsa) | implicated via orthology, IEA based on ABCC2 (Hsa)
- glb-14: implicated via orthology, IEA based on HBB (Hsa)
- Y71G10AR.4: marker via orthology, IEA based on Slc10a1 (Rno)
- F56C11.3: marker via orthology, IEA based on Gfer (Rno) | implicated via orthology, IEA based on GFER (Hsa), Gfer (Rno)
- ugt-62: implicated via orthology, IEA based on UGT1A1 (Hsa)
- H14N18.4: marker via orthology, IEA based on Ggt1 (Rno)
- Y55F3BR.2: implicated via orthology, IEA based on TFPI (Hsa)
- C27A7.3: marker via orthology, IEA based on Enpp2 (Rno)
- hxk-3 (Phosphotransferase): implicated via orthology, IEA based on Gck (Rno)
- rps-6: marker via orthology, IEA based on Rps6 (Rno)
- efn-4 (Ephrin-4): marker via orthology, IEA based on EFNB2 (Hsa)
- dpyd-1: marker via orthology, IEA based on Dpyd (Rno)
- act-4: marker via orthology, IEA based on Actb (Rno)
- mdh-1: marker via orthology, IEA based on Mdh1 (Rno)
- Y45G12C.3: implicated via orthology, IEA based on GSTP1 (Hsa) | marker via orthology, IEA based on Gstp1 (Rno)
- his-16: implicated via orthology, IEA based on H2ax (Rno)
- T15B7.1: marker via orthology, IEA based on Fgg (Rno)
- zmp-1: marker via orthology, IEA based on Mmp15 (Rno)
- aak-1 (5'-AMP-activated protein kinase catalytic subunit alpha-1): marker via orthology, IEA based on Prkaa1 (Rno)
- cyp-34A7: implicated via orthology, IEA based on CYP2D6 (Hsa), CYP2E1 (Hsa) | marker via orthology, IEA based on Cyp2e1 (Rno)
- his-33: implicated via orthology, IEA based on H2ax (Rno)
- gpx-4: implicated via orthology, IEA based on Gpx1 (Rno)
- cyp-14A4: marker via orthology, IEA based on Cyp2e1 (Rno)
- his-19: implicated via orthology, IEA based on H2ax (Rno)
- pgp-2 (ABC-type xenobiotic transporter): implicated via orthology, IEA based on ABCB1 (Hsa)
- scav-1: marker via orthology, IEA based on Scarb1 (Rno)
- act-2 (Actin-2): marker via orthology, IEA based on Actb (Rno)
- F56A4.4: implicated via orthology, IEA based on GSTP1 (Hsa) | marker via orthology, IEA based on Gstp1 (Rno)
- cyp-33A1: marker via orthology, IEA based on Cyp2e1 (Rno) | implicated via orthology, IEA based on CYP2D6 (Hsa), CYP2E1 (Hsa)
- cyp-35B1 (CYtochrome P450 family): marker via orthology, IEA based on Cyp2e1 (Rno) | implicated via orthology, IEA based on CYP2D6 (Hsa), CYP2E1 (Hsa)
- sod-5: implicated via orthology, IEA based on SOD1 (Hsa)
- nhr-189: marker via orthology, IEA based on Nr1h4 (Rno)
- cyp-34A6: marker via orthology, IEA based on Cyp2e1 (Rno) | implicated via orthology, IEA based on CYP2D6 (Hsa), CYP2E1 (Hsa)
- cyp-33B1: marker via orthology, IEA based on Cyp2e1 (Rno) | implicated via orthology, IEA based on CYP2D6 (Hsa), CYP2E1 (Hsa)
- srp-8: implicated via orthology, IEA based on SERPINA1 (Hsa); IEA based on SERPINA1 (Hsa), SERPINC1 (Hsa), SERPINE1 (Hsa), SERPING1 (Hs | marker via orthology, IEA based on Serpina1 (Rno), Serpinc1 (Rno)
- nhr-253: marker via orthology, IEA based on Nr1h4 (Rno)
- his-30: implicated via orthology, IEA based on H2ax (Rno)
- cyp-35A3: implicated via orthology, IEA based on CYP2D6 (Hsa), CYP2E1 (Hsa) | marker via orthology, IEA based on Cyp2e1 (Rno)
- pck-2: implicated via orthology, IEA based on PCK1 (Hsa)
- paqr-2: marker via orthology, IEA based on Adipor2 (Rno)
- wht-2: marker via orthology, IEA based on Abcg2 (Rno)
- cyp-35A5: implicated via orthology, IEA based on CYP2D6 (Hsa), CYP2E1 (Hsa) | marker via orthology, IEA based on Cyp2e1 (Rno)
- hsp-25: marker via orthology, IEA based on Hspb1 (Rno)
- cps-6: marker via orthology, IEA based on Endog (Rno)
- sod-1 (Superoxide dismutase): implicated via orthology, IEA based on SOD1 (Hsa)
- C05C9.1: marker via orthology, IEA based on Lbp (Rno) | implicated via orthology, IEA based on Lbp (Rno)
- his-61: implicated via orthology, IEA based on H2ax (Rno)
- enpp-1 (Ectonucleotide pyrophosphatase/phosphodiesterase C27A7.1;NUC domain-containing protein): marker via orthology, IEA based on Enpp2 (Rno)
- aco-1: marker via orthology, IEA based on Ireb2 (Rno)
- mttu-1: implicated via orthology, IEA based on Trmu (Mmu)
- gst-10: marker via orthology, IEA based on Gsta4 (Rno), Gstm1 (Rno), Gstp1 (Rno) | implicated via orthology, IEA based on GSTP1 (Hsa); IEA based on GSTM1 (Hsa)
- mars-1: implicated via orthology, IEA based on MARS1 (Hsa)
- his-35: implicated via orthology, IEA based on H2ax (Rno)
- pgp-3 (Multidrug resistance protein pgp-3): implicated via orthology, IEA based on ABCB1 (Hsa); IEA based on ABCB11 (Hsa)
- cyp-33C11: implicated via orthology, IEA based on CYP2D6 (Hsa), CYP2E1 (Hsa) | marker via orthology, IEA based on Cyp2e1 (Rno)
- paqr-1: marker via orthology, IEA based on Adipor2 (Rno)
- cnp-2: marker via orthology, IEA based on Muc1 (Rno)
- dnj-19: marker via orthology, IEA based on Dnaja2 (Rno)
- alh-2: implicated via orthology, IEA based on ALDH2 (Hsa) | marker via orthology, IEA based on Aldh2 (Rno)
- wht-8: marker via orthology, IEA based on Abcg2 (Rno)
- gln-2: marker via orthology, IEA based on GLUL (Hsa)
- srp-2: implicated via orthology, IEA based on SERPINE1 (Hsa), SERPING1 (Hsa) | marker via orthology, IEA based on Serpinc1 (Rno), Serpine1 (Rno)
- W03F9.4: marker via orthology, IEA based on Cpt1a (Rno)
- ugt-41: implicated via orthology, IEA based on UGT1A1 (Hsa)
- trt-1 (Telomerase reverse transcriptase): implicated via orthology, IEA based on TERT (Hsa)
- F01G10.10: implicated via orthology, IEA based on Lbp (Rno) | marker via orthology, IEA based on Lbp (Rno)
- pgp-4: implicated via orthology, IEA based on ABCB1 (Hsa); IEA based on ABCB11 (Hsa)
- fecl-1: marker via orthology, IEA based on Fech (Rno)
- ZK1307.8: implicated via orthology, IEA based on PRKCSH (Hsa)
- ced-9: implicated via orthology, IEA based on Bcl2 (Rno) | marker via orthology, IEA based on Bcl2 (Rno), Bcl2l1 (Rno)
- cyp-33C6: marker via orthology, IEA based on Cyp2e1 (Rno) | implicated via orthology, IEA based on CYP2D6 (Hsa), CYP2E1 (Hsa)
- ssup-72: implicated via orthology, IEA based on Ssu72 (Mmu)
- his-53 (Histone H2A): implicated via orthology, IEA based on H2ax (Rno)
- cyp-35A4: implicated via orthology, IEA based on CYP2D6 (Hsa), CYP2E1 (Hsa) | marker via orthology, IEA based on Cyp2e1 (Rno)
- nhr-168: implicated via orthology, IEA based on NR1I2 (Hsa)
- cyp-23A1: marker via orthology, IEA based on Cyp2e1 (Rno) | implicated via orthology, IEA based on CYP2D6 (Hsa), CYP2E1 (Hsa)
- ZK1128.7: marker via orthology, IEA based on Hspb1 (Rno)
- F56A4.3: implicated via orthology, IEA based on GSTP1 (Hsa)
- gst-41: marker via orthology, IEA based on Gstp1 (Rno) | implicated via orthology, IEA based on GSTP1 (Hsa)
- ccdc-47: implicated via orthology, IEA based on CCDC47 (Hsa)
- hsp-1: marker via orthology, IEA based on Hspa8 (Rno)
- gst-23: implicated via orthology, IEA based on GSTM1 (Hsa); IEA based on GSTP1 (Hsa) | marker via orthology, IEA based on Gstm1 (Rno), Gstp1 (Rno)
- his-68: implicated via orthology, IEA based on H2ax (Rno)
- pgp-14: implicated via orthology, IEA based on ABCB1 (Hsa); IEA based on ABCB11 (Hsa)
- Y59C2A.1: marker via orthology, IEA based on Cpb2 (Rno)
- gpx-5: implicated via orthology, IEA based on Gpx1 (Rno)
- aat-3: marker via orthology, IEA based on Slc7a5 (Rno)
- efn-3: marker via orthology, IEA based on EFNB2 (Hsa)
- hsp-12.3: marker via orthology, IEA based on Hspb1 (Rno)
- cyp-33C3: marker via orthology, IEA based on Cyp2e1 (Rno) | implicated via orthology, IEA based on CYP2D6 (Hsa), CYP2E1 (Hsa)
- gln-1 (glutamine synthetase): marker via orthology, IEA based on GLUL (Hsa)
- fzo-1: marker via orthology, IEA based on Mfn2 (Rno)
- argn-1: marker via orthology, IEA based on Arg1 (Rno)
- cyp-35A2: implicated via orthology, IEA based on CYP2D6 (Hsa), CYP2E1 (Hsa) | marker via orthology, IEA based on Cyp2e1 (Rno)
- cyp-34A10: implicated via orthology, IEA based on CYP2D6 (Hsa), CYP2E1 (Hsa) | marker via orthology, IEA based on Cyp2e1 (Rno)
- cyp-33D3: implicated via orthology, IEA based on CYP2D6 (Hsa), CYP2E1 (Hsa)
- C54G4.4: marker via orthology, IEA based on Apoh (Rno)
- nhr-159 (NR LBD domain-containing protein;Nuclear Hormone Receptor family): marker via orthology, IEA based on Nr1h4 (Rno)
- ugt-42: implicated via orthology, IEA based on UGT1A1 (Hsa)
- gsr-1: marker via orthology, IEA based on Gsr (Rno)
- dach-1: implicated via orthology, IEA based on CYP2D6 (Hsa), CYP2E1 (Hsa) | marker via orthology, IEA based on Cyp2e1 (Rno)
- sod-3: implicated via orthology, IEA based on SOD2 (Hsa); IEA based on Sod2 (Rno)
- ugt-39: implicated via orthology, IEA based on UGT1A1 (Hsa)
- gcs-1: implicated via orthology, IEA based on Gclc (Rno)
- cyp-14A3: implicated via orthology, IEA based on CYP2D6 (Hsa)
